Gene list: LARYNGEAL SQUAMOUS CELL CARCINOMA
Species: Homo sapiens
Database: Enrichr library GWAS Catalog 2025
Set type: genes mapped to variants associated with a trait
Resource: https://www.ebi.ac.uk/gwas

Genes (9):
EPHA7, AIF1, FADS3, FEN1, GRIN2A, FADS2, FADS1, VCAN, TBX5
